GO term: positive regulation of blood vessel endothelial cell proliferation involved in sprouting angiogenesis
Species: Mus musculus
Database: Gene Ontology annotations
Description: Any process that activates or increases the frequency, rate or extent of blood vessel endothelial cell proliferation involved in sprouting angiogenesis.
Identifier: GO:1903589
Synonyms: up regulation of blood vessel endothelial cell proliferation involved in sprouting angiogenesis; up-regulation of blood vessel endothelial cell proliferation involved in sprouting angiogenesis; upregulation of blood vessel endothelial cell proliferation involved in sprouting angiogenesis
Parent terms: is a positive regulation of endothelial cell proliferation; is a regulation of blood vessel endothelial cell proliferation involved in sprouting angiogenesis
Regulates: positively regulates blood vessel endothelial cell proliferation involved in sprouting angiogenesis
Aspect: biological process
Evidence codes: IBA biological aspect of ancestor; IEA electronic annotation; IMP mutant phenotype; ISO sequence orthology

Genes annotated directly (7):
- Agtr1a (angiotensin II receptor, type 1a): involved in, ISO
- Agtr1b (angiotensin II receptor, type 1b): involved in, ISO
- Apela (apelin receptor early endogenous ligand): involved in, IMP PMID:28890073
- Aplnr (apelin receptor): involved in, IMP PMID:28890073
- Jcad (junctional cadherin 5 associated): involved in, IBA; IEA; ISO
- Ppp1r16b (protein phosphatase 1, regulatory subunit 16B): involved in, IEA
- Vegfa (vascular endothelial growth factor A): acts upstream of, ISO | involved in, ISO

Genes annotated directly: involved in, IEA; ISO (4):
- Fgfbp1 (fibroblast growth factor binding protein 1)
- Gata2 (GATA binding protein 2)
- Hmox1 (heme oxygenase 1)
- Nus1 (NUS1 dehydrodolichyl diphosphate synthase subunit)
